Organism: Macaca mulatta
Source: Gene Ontology annotations
Aspect: biological process
Evidence codes: IBA biological aspect of ancestor; IEA electronic annotation

Genes annotated directly (3):
- MAFB (MAF bZIP transcription factor B): involved in, IBA
- RBM15 (RNA binding motif protein 15): involved in, IEA
- ZFPM1 (zinc finger protein, FOG family member 1): involved in, IEA

Further genes annotated to more specific terms (122):
ABCB10 ACVR1B ACVR2A ADIPOQ APCS BRD1 C1QC CASP8 CCL3 CCR1 CD4 CD74 CDC73 CDK6 CEBPB CNOT4 CORO1C CSF1 CSF3 CTR9 DCSTAMP DLK1 EEIG1 EIF6 ETS1
EVI2B FADD FAXDC2 FBN1 FBXW7 FES FOXP1 GATA1 GPR137 GPR137B GPR55 HAX1 HCLS1 HMGB2 HOXA5 HOXA7 HOXA9 HOXB8 HSF1 HSPA9 IFNG IL12B IL17A IL23A IL34
INHBA INPP5D ISG15 KAT7 KDM1A KLF13 LDB1 LEF1 LEO1 LILRB1 LOC720054 LRRC17 MAPK14 MED1 MEIS1 MEIS2 MIMS2 MTOR MTURN MYB MYC NCKAP1L NOTCH2 P4HTM PAF1
PF4 PITHD1 PLA2G3 POU4F1 POU4F2 PPARGC1B PRKDC PRMT1 PRXL2A PTK2B QKI RAB7B RARA RBFOX2 RCOR1 RHEX RIPK1 RUNX1 SCIN SETD1A SKIC8 SPI1 STAC2 STAT1 STAT3
STAT5B TAL1 TAOK3 TCTA TESC TFE3 TGFB1 THPO TM4SF19 TMEM178A TMEM64 TNF TNFAIP6 TNFRSF11A TNFSF11 TRAF6 TREM2 UBASH3B ZBTB16 ZFP36 ZFP36L1 ZNF16

GO term: regulation of myeloid cell differentiation
Any process that modulates the frequency, rate or extent of myeloid cell differentiation.
Identifier: GO:0045637
Parent terms: is a regulation of hemopoiesis
Regulates: regulates myeloid cell differentiation
Child terms with annotated genes: regulation of myeloid leukocyte differentiation (69); negative regulation of myeloid cell differentiation (43); positive regulation of myeloid cell differentiation (72); regulation of erythrocyte differentiation (37); regulation of megakaryocyte differentiation (17); regulation of platelet formation (1)
